Set: ankyrin binding
Species: Homo sapiens
Database: Harmonizome dataset GO Molecular Function Annotations 2015
Description: Interacting selectively and non-covalently with ankyrin, a 200 kDa cytoskeletal protein that attaches other cytoskeletal proteins to integral membrane proteins. (Gene Ontology, GO_0030506)
Link: http://amigo.geneontology.org/amigo/term/GO:0030506
Set type: molecular function

Genes (20):
- RHAG (Rh associated glycoprotein)
- SLC4A1 (solute carrier family 4 member 1 (Diego blood group))
- SPTBN4 (spectrin beta, non-erythrocytic 4)
- CACNA1D (calcium voltage-gated channel subunit alpha1 D)
- RHBG (Rh family B glycoprotein)
- SPTB (spectrin beta, erythrocytic)
- RHCG (Rh family C glycoprotein)
- FLNC (filamin C)
- OBSCN (obscurin, cytoskeletal calmodulin and titin-interacting RhoGEF)
- CNOT12 (CCR4-NOT transcription complex subunit 12)
- SLC8A1 (solute carrier family 8 member A1)
- NRCAM (neuronal cell adhesion molecule)
- PLEC (plectin)
- KCNJ11 (potassium inwardly rectifying channel subfamily J member 11)
- KCTD6 (potassium channel tetramerization domain containing 6)
- CDH1 (cadherin 1)
- KCNQ2 (potassium voltage-gated channel subfamily Q member 2)
- SCN5A (sodium voltage-gated channel alpha subunit 5)
- SPTBN1 (spectrin beta, non-erythrocytic 1)
- ATP1A1 (ATPase Na+/K+ transporting subunit alpha 1)
